Organism: Drosophila melanogaster
Source: FlyEnrichr library GO Biological Process 2018
Set type: genes annotated to a Gene Ontology biological process

Genes (14):
Tnks, SCCRO, CG9951, rpr, SCCRO3, SCCRO4, Hrs, Rabex-5, Fbl6, Diap1, trbl, sgg, fu, ben

Gene set: positive regulation of protein ubiquitination (GO:0031398)
